Gene list: penis carcinoma
Species: Homo sapiens
Database: Harmonizome dataset DISEASES Text-mining Gene-Disease Association Evidence Scores
Description: A penile cancer that is located_in the skin or tissues of the penis. (Human Disease Ontology, DOID_3449)
Set type: disease
Association: gene-disease associations from automated text-mining of biomedical literature
Measurement: association by text-mining

Genes (39):
- WASHC4 (WASH complex subunit 4)
- CIBAR1 (CBY1 interacting BAR domain containing 1)
- SCN10A (sodium voltage-gated channel alpha subunit 10)
- RPL6 (ribosomal protein L6)
- GP5 (glycoprotein V platelet)
- HOXA13 (homeobox A13)
- SMTNL1 (smoothelin like 1)
- CTAG2 (cancer/testis antigen 2)
- DAPK1 (death associated protein kinase 1)
- ZNF135 (zinc finger protein 135)
- RUNX3 (RUNX family transcription factor 3)
- PPP1R14A (protein phosphatase 1 regulatory inhibitor subunit 14A)
- FHIT (fragile histidine triad diadenosine triphosphatase)
- APP (amyloid beta precursor protein)
- OR10R2 (olfactory receptor family 10 subfamily R member 2)
- MEGF6 (multiple EGF like domains 6)
- RASSF1 (Ras association domain family member 1)
- MAGEA1 (MAGE family member A1)
- WEE1 (WEE1 G2 checkpoint kinase)
- CDKN2A (cyclin dependent kinase inhibitor 2A)
- TP53 (tumor protein p53)
- CD82 (CD82 molecule)
- AMD1 (adenosylmethionine decarboxylase 1)
- GP6 (glycoprotein VI platelet)
- DSP (desmoplakin)
- IFNA2 (interferon alpha 2)
- ANXA1 (annexin A1)
- C4A (complement C4A (Chido/Rodgers blood group))
- BSG (basigin (Ok blood group))
- NAMPT (nicotinamide phosphoribosyltransferase)
- CD6 (CD6 molecule)
- PDPN (podoplanin)
- IVL (involucrin)
- ZC3H12D (zinc finger CCCH-type containing 12D)
- CD27 (CD27 molecule)
- VEGFC (vascular endothelial growth factor C)
- PIK3CA (phosphatidylinositol-4,5-bisphosphate 3-kinase catalytic subunit alpha)
- GMNN (geminin DNA replication inhibitor)
- SLC2A1 (solute carrier family 2 member 1)
